Gallbladder Adenocarcinoma
Homo sapiens, Harmonizome dataset DisGeNET Gene-Disease Associations

A gallbladder carcinoma that derives_from epithelial cells of glandular origin. (Human Disease Ontology, DOID_3500)

Link: https://www.disgenet.org/browser/0/1/0/C0279651
Set type: disease
Association: gene-disease associations curated from genetic association studies
Measurement: genetic association by data aggregation from genome-wide association and other genetic association studies

Genes (51):
ABCC1, ABCG2, AKT1S1, ALDH1A1, BCL2, BCL6, BRAF, CCND1, CD59, CD82, CDC6, CDKN2A, CKAP4, DKK3, EGFR, ERBB2, GDF9, HIF1A, HTATIP2, ILK, JAK2, KISS1, KRAS, KRT17, MARCKSL1,
MCAM, MCM2, MIF, MSI1, MTA1, MUC1, MUC2, NT5E, OGG1, PEG10, PRDX1, PROM1, ROR2, RPE65, SFN, SOAT1, TP53, TP63, TSG101, TXNDC12, TYK2, UVRAG, VDR, WLS, WNT5A,
XPC
